microRNA set: RP11-75A9.3
Species: Homo sapiens
Database: miEAA, NPInter mature

microRNAs (1):
hsa-miR-486-3p
